Hair_shaft
Homo sapiens, Enrichr library Jensen TISSUES

Set type: genes or proteins expressed in a tissue or cell type
Resource: http://tissues.jensenlab.org/

Genes (24):
- B4GALT4 (beta-1,4-galactosyltransferase 4)
- CNFN (cornifelin)
- DNAJC21 (DnaJ heat shock protein family (Hsp40) member C21)
- GPRC5D (G protein-coupled receptor class C group 5 member D)
- HR (HR lysine demethylase and nuclear receptor corepressor)
- HSA-MIR-1266-5P
- KRT25 (keratin 25)
- KRT27 (keratin 27)
- KRT28 (keratin 28)
- KRT33A (keratin 33A)
- KRT71 (keratin 71)
- KRT81 (keratin 81)
- KRTAP11-1 (keratin associated protein 11-1)
- KRTAP5-1 (keratin associated protein 5-1)
- KRTAP5-4 (keratin associated protein 5-4)
- KRTAP5-5 (keratin associated protein 5-5)
- LIPH (lipase H)
- LPAR6 (lysophosphatidic acid receptor 6)
- MPLKIP (M-phase specific PLK1 interacting protein)
- MT-TS1 (mitochondrially encoded tRNA serine 1 (UCN))
- PRR9 (proline rich 9)
- RAB27A (RAB27A, member RAS oncogene family)
- SH3YL1 (SH3 and SYLF domain containing 1)
- SLC22A14 (solute carrier family 22 member 14)
